# ZNF621 (zinc finger protein 621)

Organism: Homo sapiens
Source: GTRD 20.06
Method: at least one ChIP-seq meta-cluster of the factor in the promoter, -1000 to +100 bp from the transcription start site

Bound genes (1):
RALB
